Compound: PENTYLENETETRAZOLE
Species: Homo sapiens
Database: DSigDB
Evidence: PubChem bioassay activity

Targets (1):
- ABCB1 (ATP binding cassette subfamily B member 1)
